microRNA set: BLM
Species: Homo sapiens
Database: miEAA, miRTarBase mature

microRNAs (3):
hsa-miR-215-5p, hsa-miR-192-5p, hsa-miR-193b-3p
